Gene set: Keratitis hereditary
Species: Homo sapiens
Database: Enrichr library Rare Diseases AutoRIF ARCHS4 Predictions
Set type: genes associated with a disease
Resource: https://amp.pharm.mssm.edu/geneshot/

Genes (200):
A2ML1, ABCA12, ADA2, ADGRE2, ADGRF4, ALOX12B, ALOXE3, ALS2CL, AMPD3, ANXA8, ANXA8L1, AQP3, ASPRV1, BCL3, BICD2, BPIFC, C1orf116, CALML3, CALML5, CAPN1, CAPNS2, CASP14, CD68, CDH3, CDSN,
CERS3, CLCA2, CLTB, COL17A1, CSTA, CTC-518B2.8, CWH43, DEFB4A, DMKN, DSC1, DSC2, DSC3, DSG1, DSG3, DSP, DUOX1, DUOXA1, DUSP7, ELL2, FAT2, FGFBP1, FLG2, FOSL2, FOXN1, FURIN,
FXYD3, GCG, GCH1, GJB2, GJB3, GJB4, GJB5, GJB6, GNA15, GPR87, GRHL3, GRN, GSDMA, HCAR2, HR, IFFO2, IL20RB, IL36G, IL36RN, IRF6, ITM2B, ITPKC, IVL, JUP, KCNK7,
KCTD11, KLF5, KLK10, KLK5, KLK7, KPLCE, KPRP, KRT1, KRT10, KRT14, KRT16, KRT17, KRT5, KRT6A, KRT6B, KRT6C, KRT75, KRT77, KRTDAP, LAD1, LAMA3, LAMB3, LAMC2, LAMP1, LCE1C,
LCE1F, LCE2A, LCE2B, LCE2C, LCE2D, LCE6A, LGALS7, LGALS7B, LILRB2, LILRB4, LIMK2, LORICRIN, LY6D, LY6G6C, LYPD3, MAFB, MAN2B2, MAPK13, MFSD6, MGAT1, MICALL1, MMP10, NCCRP1, NECTIN1, NINJ1,
NIPAL4, OSCAR, PERP, PFKFB3, PGLYRP3, PGLYRP4, PI3, PILRA, PKP1, PKP3, PLA2G2F, PLA2G4E, PLCH2, PLEKHM1, PNLIPRP3, PPARD, PPL, PTHLH, RAB7B, RHCG, RNF19B, RP1-20N18.10, S100A11, S100A14, S100A7,
S100A7A, SACK1B, SACK1C, SACK1G, SBNO2, SBSN, SCEL, SCPEP1, SDC1, SERINC2, SERPINB12, SERPINB13, SERPINB5, SERPINB8, SFN, SIGLEC1, SIRPA, SLC2A9, SLURP1, SPINK5, SPRR1A, SPRR1B, SPRR2A, SPRR2B, SPRR2D,
SPRR2E, SPRR2G, SQOR, ST6GALNAC2, STX11, SUSD6, TACSTD2, TBC1D2, TGM1, TICAM1, TM4SF4, TMBIM1, TMEM127, TMEM176B, TMEM40, TNFRSF1B, TNS4, TOM1, TP63, TRIM29, TYMP, UNC93B1, WFDC5, ZC3H12A, ZNF750
